adenylate cyclase activator activity
Homo sapiens, miEAA, miRPathDB GO Molecular function mature

microRNAs (10):
hsa-miR-3680-3p hsa-miR-196b-5p hsa-miR-432-3p hsa-miR-6743-5p hsa-miR-486-3p hsa-miR-4280 hsa-let-7c-3p hsa-miR-1-3p hsa-miR-4688 hsa-miR-1276
